# SCF complex assembly

Organism: Candida dubliniensis CD36
Source: Gene Ontology annotations
Aspect: biological process
Evidence codes: IEA electronic annotation

The aggregation, arrangement and bonding together of a set of components to form the SKP1-Cullin/Cdc53-F-box protein ubiquitin ligase (SCF) complex.

Genes annotated directly (1):
- TIP120 (Tip120p): acts upstream of or within, IEA

Identifier: GO:0010265
Parent terms: is a protein-containing complex assembly
